neurodevelopmental disorder with cerebellar atrophy and motor dysfunction
Homo sapiens, Alliance of Genome Resources disease annotations

An autosomal recessive intellectual developmental disorder characterized by cerebellar atrophy and global developmental delay with cognitive impairment, speech delay, and prominent motor abnormalities including axial hypotonia, gait ataxia, and appendicular spasticity that has material basis in homozygous or compound heterozygous mutation in the GEMIN5 gene on chromosome 5q33.2.

Identifier: DOID:0070443
Synonyms: GEMIN5-RELATED NEURODEVELOPMENTAL DISORDER; NEDCAM
Parent terms: is a autosomal recessive intellectual developmental disorder; is a primary cerebellar degeneration
Evidence codes: IAGP association of genotype and phenotype; IEA electronic annotation

Associated genes (1):
- GEMIN5 (gem nuclear organelle associated protein 5): implicated, IAGP | implicated via orthology, IEA based on rig (Dme)
